Endocervical adenocarcinoma
Homo sapiens, DisGeNET, all sources

UMLS: C1263762
Class: Neoplastic Process

Score below 0.1, mostly text-mined (14):
BRCA2, CD3D, CD3E, CD247, CDKN2A, EZH2, MSH6, MUC6, PMS2, PTGS2, TP53, VEGFA, ZAP70, H3P10
